MP_NONCONVULSIVE_SEIZURES
Mus musculus, MSigDB 2026.2.Mm, Mammalian Phenotype Ontology

seizures without uncontrolled motor activity, but with impairment of consciousness

Exact source: MP:0000948

Members (43):
Gnao1, Sox2, Gabrd, Tef, Ap3m2, Arhgef9, Celf4, Otx1, Adra2a, Kcnmb4, Gabbr1, Elavl3, Ap3d1, Sult4a1, Ube3a, Grin2d, Otud7a, Scn1a, Gabrb3, Gnb1, Cacna1g, Scn8a, Cacng2, Gabrg2, Nhlrc1,
Gria4, Lgi1, Kcnh3, C1qa, Atp1a3, Arx, Lhx6, Kdm1a, Mbp, Slc17a8, Cacna1a, Slc9a1, Slc10a4, Hcn2, Cacna2d2, Aldh5a1, Hdac4, Gabra1
